Organism: Homo sapiens
Source: Harmonizome dataset Pathway Commons Protein-Protein Interactions
Set type: interacting protein
Association: protein-protein associations from low-throughput or high-throughput protein-protein interaction data
Measurement: association by data aggregation

Genes (3):
- UBC (ubiquitin C)
- TRAF6 (TNF receptor associated factor 6)
- ELF3 (E74 like ETS transcription factor 3)

Set: NLRC3
NLR family, CARD domain containing 3. This gene encodes a NOD-like receptor family member. The encoded protein is a cytosolic regulator of innate immunity. This protein directly interacts with stimulator of interferon genes (STING), to prevent its proper trafficking, resulting in disruption of STING-dependent activation of the innate immune response. Alternative splicing results in multiple transcript variants. [provided by RefSeq, Feb 2014] (NCBI Entrez Gene Database, 197358)
Link: http://www.ncbi.nlm.nih.gov/gene/197358
